GO0042327 positive regulation of phosphorylation
Rattus norvegicus, miEAA, miRWalk GO mature

microRNAs (1):
rno-miR-144-3p
